Fleck corneal dystrophy
Mus musculus, Alliance of Genome Resources disease annotations

A stromal dystrophy that is characterized by numerous tiny, dot-like white flecks scattered in all layers of the corneal stroma and that has material basis in heterozygous mutation in the PIKFYVE gene on chromosome 2q34.

Identifier: DOID:0060448
Synonyms: CFD; FCD; Francois-Neetens corneal dystrophy, speckled or flecked; Francois-Neetens speckled corneal dystrophy; PIKFYVE-RELATED CONDITION
Parent terms: is a stromal dystrophy
Evidence codes: IEA electronic annotation

Associated genes (1):
- Pikfyve (phosphoinositide kinase, FYVE type zinc finger containing): implicated via orthology, IEA based on PIKFYVE (Hsa)
